Organism: Homo sapiens
Source: Harmonizome dataset Biocarta Pathways
Set type: pathway
Association: protein-pathway associations from curated pathways
Measurement: association by literature curation

Genes (24):
- HRAS (HRas proto-oncogene, GTPase)
- PIK3R1 (phosphoinositide-3-kinase regulatory subunit 1)
- FOS (Fos proto-oncogene, AP-1 transcription factor subunit)
- ELK1 (ETS transcription factor ELK1)
- PLCG1 (phospholipase C gamma 1)
- RAF1 (Raf-1 proto-oncogene, serine/threonine kinase)
- PRKCA (protein kinase C alpha)
- PIK3CA (phosphatidylinositol-4,5-bisphosphate 3-kinase catalytic subunit alpha)
- SHC1 (SHC adaptor protein 1)
- THPO (thrombopoietin)
- STAT5B (signal transducer and activator of transcription 5B)
- STAT1 (signal transducer and activator of transcription 1)
- SOS1 (SOS Ras/Rac guanine nucleotide exchange factor 1)
- GRB2 (growth factor receptor bound protein 2)
- STAT3 (signal transducer and activator of transcription 3)
- MAP2K1 (mitogen-activated protein kinase kinase 1)
- MAPK3 (mitogen-activated protein kinase 3)
- CSNK2A1 (casein kinase 2 alpha 1)
- JAK2 (Janus kinase 2)
- RASA1 (RAS p21 protein activator 1)
- STAT5A (signal transducer and activator of transcription 5A)
- JUN (Jun proto-oncogene, AP-1 transcription factor subunit)
- MPL (MPL proto-oncogene, thrombopoietin receptor)
- PRKCB (protein kinase C beta)

Gene list: tpo signaling pathway
Link: http://cgap.nci.nih.gov/Pathways/BioCarta/h_TPOPathway
